intracellular estrogen receptor signaling pathway
Homo sapiens, miEAA, miRPathDB GO Biological process mature

microRNAs (12):
hsa-miR-205-5p, hsa-miR-221-3p, hsa-miR-23a-3p, hsa-miR-30a-5p, hsa-miR-31-5p, hsa-miR-548ac, hsa-miR-548bb-3p, hsa-miR-548d-3p, hsa-miR-548h-3p, hsa-miR-548z, hsa-miR-744-5p, hsa-miR-92a-3p
